Cholesterol absorption (Chole absorp)
Therapeutic Target Database, clinical trial target



Drugs by highest clinical status
Phase 2: KT6-971 (inhibitor); MD-0727 (modulator)
Discontinued in Phase 2: SCH-48461 (modulator); Tiqueside (modulator)
